# estradiol TTD 00007900

Organism: Homo sapiens
Source: Enrichr library DSigDB
Set type: genes related to a drug: targets, kinase assay hits, perturbation signatures and literature links
Resource: http://tanlab.ucdenver.edu/DSigDB/DSigDBv1.0/

Genes (18):
ESR2 CYP19A1 GPER1 CYP3A4 TDP1 NR1H4 STK33 ESRRA CYP2D6 ESR1 CYP1A2 NR3C1 CYP2C9 EHMT2 AR PPARG RECQL CYP2C19
